Organism: Homo sapiens
Source: Probes & Drugs

Targets (7):
- ARG1 (arginase 1): biochemical pActivity 5.44
- ARG2 (arginase 2): biochemical pActivity 5.8
- CHRM1 (cholinergic receptor muscarinic 1): biochemical pActivity 7.3
- NFKB1 (nuclear factor kappa B subunit 1): biochemical pActivity 6.4
- NOS1 (nitric oxide synthase 1): inhibitor
- NOS2 (nitric oxide synthase 2): inhibitor; biochemical pActivity 5.29
- NOS3 (nitric oxide synthase 3): inhibitor

Compound: N-Omega-Hydroxy-L-Arginine
